ZNF141 human tf ARCHS4 coexpression
Homo sapiens, Enrichr library ARCHS4 TFs Coexp

Set type: genes whose expression correlates most with the named gene across public RNA-seq samples
Resource: http://amp.pharm.mssm.edu/archs4

Genes (299):
OR7D2, MTFMT, INTU, ZNF730, FBXL20, RAD51D, DISP2, MKRN9P, PIAS1, ZNF714, LINC02210, ZNF548, ZNF169, ZNF766, AP006285.2, POU5F2, ZNF292, KIF6, HELB, C1orf141, C2orf81, ZNF90P3, RP11-586D19.1, CCDC122, ASMT,
MORN3, SLC30A2, WSB1, PAPOLG, ZKSCAN3, RP11-566K19.12, TAF8, RO60, ZNF519, ZNF70, SCAF11, CCDC30, RP11-217O12.1, MPV17L, AL049794.1, ZNF273, ANKRD44, PTBP2, NEK1, POLN, GTF2IRD2, BARD1, ZNF486, SLC25A45, SLC36A2,
WDPCP, MDM4, CBR4, CNOT7, MMS22L, GAB4, PCDHGA6, AC008072.1, MBD5, NUGGC, ARMH4, HNRNPH1, GALR1, TVP23C, HYKK, KLF2P4, ARL17B, MCF2L2, OLA1P3, GGNBP1, USHBP1, ZBTB3, ZNF101, CIMAP1A, AMD1P4,
RP4-635E18.9, ZNF713, KLHL7, CTD-2554C21.2, DRC8, SMAD2, RP11-252A24.2, MTND4P30, TPTE2P2, ZNF844, BLOC1S6, HCAR1, TOR1AIP2, ZNF891, ZBTB25, ZNF445, ZNF587B, ZNF470, ZNF562, PDCD6IPP2, RP11-597G23.1, ZNF8, ZNF382, SSBP2, C6orf163,
AC016712.1, LDHAL6CP, DAPK2, PRKY, LRRC37A7P, ARHGAP28, KCNV1, CFAP97D1, CTB-134H23.3, ATAD2B, FAM74A4, ZNF570, GABPB2, AKAP5, ZNF793, C2orf92, C5AR2, CCDC90B, AGO3, RP11-153M7.3, TIA1, CATSPERB, SLFN12L, NME6, ZNF587,
TSSC2, ACBD7, RP1-76C18.1, RP11-307A17.2, PPIP5K2, ZNF684, CRPPA, PSPN, YWHAQP5, P2RX5-TAX1BP3, TCEANC2, ZNF738, ZNF626, IZUMO2, TSPAN10, PUS7L, VENTXP4, COX18, RP11-484L7.2, ZNF442, ZNF708, ZNF253, NPFFR1, ETV7, CYP3A43,
RP11-648O15.1, RP11-77H9.1, BAZ2B, NANOG, CYB5R5, DAAM1, C12orf60, CCR6, RP11-111M22.2, C17orf75, PCDHA10, FANCF, NOL9, ZNF506, ZDHHC15, SPATA6L, ACSM5P1, TMEM68, ACOT11, GK5, ATP1A4, AFG2A, RPL31P52, RP3-449O17.1, UGGT2,
DDX5, FAAP24, ZBTB37, ABCB9, WDR17, AC110926.4, KIR3DX1, PRORY, ZNF556, ZNF674, ASB3, ZNF774, RPS6KA5, ZNF718, SMAD1, RGPD5, ZNF431, ZNF426, XPNPEP3, MIPOL1, ENAM, MDS2, TMEM212, ZNF43, HTRA4,
TSLIG3C, MPLKIP, CNBD2, ZNF969P, AP005901.1, XKR9, MAS1, USPL1, RRN3P1, DNM1P46, CRYBB2P1, WHAMMP3, AP006285.1, CTD-2547L16.3, CATIP, ZNF788P, ZNF483, MGAT4C, PCDHA9, HAP1, TIMM23B, PAN3, RNF103-CHMP3, AL353898.1, NMNAT1,
N4BP2L2, RNF222, RP11-429P3.2, GLB1L3, RP11-386I23.1, WDR97, AP003068.18, EIF4E, SERF1A, PDE4C, ZNF789, ZNF544, TMEM33, ZNF93, TRMT10B, AC156455.2, TIGD1, HYPK, SEPTIN14, RP11-286N22.8, PCDHA4, SLC35E3, C4orf36, PRPF39, RP11-2I17.1,
KCNG4, ZNF814, AP4S1, ZBTB8B, GOLGA8VP, CXADR, ZNF829, CA5A, NPAP1, ORC4, MRPL42, ATF2, RPS6P20, ZNF37BP, ZNF37A, OPHN1, ADGRD2, IQCC, RSPRY1, ZNF99, SLC60A2, ZNF716, AC073065.3, RP11-231P20.2, FAM221A,
ZCCHC7, ARID1B, RP11-1G11.2, RP11-428G5.7, LRRC36, LRIG2, RP5-1000K24.2, C9orf85, ADAMTSL3, CHST12, TMEM78, EIF4EP2, GSG1, PCNX4, ZNF22, RP11-722G7.1, CDKL5, TRAPPC2, LRRC57, PKD1L2, PCDHGA8, ZFP14, GTF2IP7, ZNF850
